Gene list: Human gammaherpesvirus 4 capsid protein VP26 (gene: BFRF3)
Species: Homo sapiens
Database: Enrichr library Virus-Host PPI P-HIPSTer 2020
Set type: human proteins that interact, or are predicted to interact, with a virus or viral protein
Resource: http://phipster.org/

Genes (20):
YWHAQ, YWHAG, SFN, EP300, UBC, STAT1, BRCA1, FN1, ATM, GRB2, SRC, APP, YWHAZ, STAT3, YWHAB, BAG3, ESR1, YWHAH, TUBB, YWHAE
